Relations of Homo sapiens CD55 in curated interaction databases, through Pathway Commons

CD55 interacts with ADGRE2 (IntAct) [PMID 11297558]; ADGRE5 (IntAct/HPRD) [PMID 10540231, 11297558]; AHCY (IntAct) [PMID 28877994]; ANLN (BioGRID) [PMID 31586073]; ATP6V1E1 (BioGRID) [PMID 22939629]; C1QTNF7 (BioGRID) [PMID 33961781]; C2 (IntAct/BioGRID) [PMID 28514442, 33961781]; C6orf120 (BioGRID) [PMID 26186194]; CALCOCO2 (BioGRID) [PMID 30309841]; CCL3 (BioGRID) [PMID 33961781]; CD14 (HPRD) [PMID 11745332]; CFTR (IntAct) [PMID 29924966]; CHI3L1 (IntAct/BioGRID) [PMID 26186194, 28514442, 33961781]; CHMP4B (BioGRID) [PMID 31586073]; CIT (BioGRID) [PMID 31586073]; CR1 (HPRD) [PMID 11694537]; CTTN (IntAct) [PMID 28877994]; ECT2 (BioGRID) [PMID 31586073]; EMC1 (BioGRID) [PMID 27342126]; ESR1 (IntAct/BioGRID) [PMID 31527615]; ESR2 (BioGRID) [PMID 29509190]; FYN (HPRD) [PMID 1385527]; GNAI3 (BioGRID) [PMID 22939629]; GPLD1 (HPRD) [PMID 7512501]; HDAC2 (BioGRID) [PMID 30737378].
CD55 interacts with HDAC6 (BioGRID) [PMID 35676659]; HFE (BioGRID) [PMID 33961781]; HNF1A (BIND) [PMID 14988562]; HNF4A (BIND) [PMID 14988562]; HPN (BioGRID) [PMID 33961781]; INF2 (BioGRID) [PMID 22939629]; KIF14 (BioGRID) [PMID 31586073]; KIF20A (BioGRID) [PMID 31586073]; KIF23 (BioGRID) [PMID 31586073]; LCK (IntAct/BioGRID/HPRD) [PMID 1385527, 25241761]; LY86 (BioGRID) [PMID 33961781]; MAN2A1 (BioGRID) [PMID 22939629]; MPV17 (BioGRID) [PMID 22939629]; MRPL4 (BioGRID) [PMID 22939629]; MYC (BioGRID) [PMID 35013218]; NAPA (IntAct) [PMID 28877994]; NAPG (IntAct) [PMID 28877994]; NDUFB7 (BioGRID) [PMID 22939629]; NDUFS7 (BioGRID) [PMID 22939629]; NFE2L2 (IntAct) [PMID 34591642]; NOTCH2 (BioGRID) [PMID 33961781]; NPC1 (BioGRID) [PMID 33144569]; PDCD2 (BioGRID) [PMID 33961781]; PDGFRA (BioGRID) [PMID 33961781]; PHGDH (IntAct) [PMID 28877994].
CD55 interacts with PICALM (BioGRID) [PMID 22939629]; PINK1 (BioGRID) [PMID 31300519]; PLEKHA7 (IntAct) [PMID 28877994]; PRKN (BioGRID) [PMID 35509820]; PTCD3 (BioGRID) [PMID 22939629]; PTRH2 (BioGRID) [PMID 22939629]; RAB31 (BioGRID) [PMID 22939629]; RPN1 (IntAct) [PMID 28877994]; RPRD1B (IntAct) [PMID 28877994]; RPS4Y1 (BioGRID) [PMID 33961781]; RPSA (IntAct) [PMID 28877994]; RRBP1 (IntAct) [PMID 28877994]; RSPRY1 (IntAct) [PMID 28877994]; S100A10 (BioGRID) [PMID 22939629]; SAFB (IntAct) [PMID 28877994]; SDC4 (IntAct) [PMID 28877994]; SEC13 (IntAct) [PMID 28877994]; SEC23A (IntAct) [PMID 28877994]; SEC23B (IntAct) [PMID 28877994]; SEC24C (IntAct) [PMID 28877994]; SEH1L (IntAct) [PMID 28877994]; SEMA7A (IntAct) [PMID 28877994]; SEPHS1 (IntAct) [PMID 28877994]; SEPTIN2 (IntAct) [PMID 28877994]; SEPTIN7 (IntAct) [PMID 28877994].
CD55 interacts with SERPINH1 (IntAct) [PMID 28877994]; SET (IntAct) [PMID 28877994]; SETD1A (IntAct) [PMID 28877994]; SF1 (IntAct) [PMID 28877994]; SFPQ (IntAct) [PMID 28877994]; SGF29 (IntAct) [PMID 28877994]; SGTA (IntAct) [PMID 28877994]; SH3GL1 (IntAct) [PMID 28877994]; SH3KBP1 (IntAct) [PMID 28877994]; SHKBP1 (IntAct) [PMID 28877994]; SIPA1L3 (IntAct) [PMID 28877994]; SLBP (IntAct) [PMID 28877994]; SLC12A4 (BioGRID) [PMID 22939629]; SLC25A24 (BioGRID) [PMID 22939629]; SLC2A1 (BioGRID) [PMID 22939629]; SMN1 (IntAct) [PMID 28877994]; SMN2 (IntAct) [PMID 28877994]; SMTN (IntAct) [PMID 28877994]; SNRNP70 (IntAct) [PMID 28877994]; SNW1 (IntAct) [PMID 28877994]; SNX9 (IntAct) [PMID 28877994]; SORBS1 (IntAct) [PMID 28877994]; SORBS2 (IntAct) [PMID 28877994]; SPINT1 (IntAct) [PMID 28877994]; SPTAN1 (IntAct) [PMID 28877994].
CD55 interacts with SPTBN1 (IntAct) [PMID 28877994]; SQSTM1 (IntAct) [PMID 28877994]; SRC (IntAct) [PMID 28877994]; SRRM2 (IntAct) [PMID 28877994]; SRRT (IntAct) [PMID 28877994]; SSR1 (IntAct) [PMID 28877994]; ST14 (BioGRID) [PMID 33961781]; STOML2 (IntAct) [PMID 28877994]; STON2 (IntAct) [PMID 28877994]; SYNJ2BP (BioGRID) [PMID 22939629]; TAF1 (BIND) [PMID 12808131]; TGOLN2 (BioGRID) [PMID 35696571]; TIMM50 (BioGRID) [PMID 22939629]; TRIM25 (BioGRID) [PMID 29117863]; USP48 (BioGRID) [PMID 36607699]; ZMPSTE24 (BioGRID) [PMID 22939629].